# SIX1 (SIX homeobox 1)

Organism: Homo sapiens
Source: ChEA3 tissue library, other lower GI
Content: genes co-expressed with the factor in samples of this tissue

Co-expressed genes (300):
RP11-428G5.6 RP11-403B2.10 ANKRD26P2 CBX1P4 OR13C2 PCBP2P3 ZKSCAN8P2 FAR2P2 OR13D2P RP11-1109M24.7 AC006026.12 RP4-733B9.1 TRAV35 SPTSSB RP11-1378G18.1 LHX1 PRELID3BP5 RP11-551G24.3 CDX4 RP6-204F4.2 RP11-12L8.2 RP11-349A22.3 AC171558.1 RP11-652G5.2 SLC5A8
RP11-38O23.3 ARHGAP42P1 AP000936.5 SEPTIN14P21 OR8R1P KATNBL1P6 LL0XNC01-220B11.1 WARS1P1 OR2T10 RPS12P24 RP11-445P19.2 RP11-431K24.2 DTHD1 VHLL CFAP70 RP11-124D2.1 CFAP43 LYZL1 RP11-680E19.2 NF1P1 BHLHE41 MS4A13 AL050303.11 CTD-2014N11.3 THSD4
RP11-545J16.1 ELOCP21 AGTR2 TRAV36DV7 RP11-96K14.1 DNAI4 CCNB1IP1P2 GRIA2 AC093084.1 IGKV6D-41 RP11-493L12.6 HORMAD1 HMGN1P9 FAM216B RP11-574M7.2 RP11-316J7.4 MRPL48P1 CLGN ERICH3 HOXA13 GRM5 FGF20 GRM3 MTND3P2 EHF
AC010655.1 WARS2P1 SPATA18 MTND6P24 RP5-981L23.2 TRAV25 RPL17P12 OR14C36 SIX4 AC016700.6 RP3-364H10.1 TRAV16 TRBV26 ZNF728 TYRL RP11-405F3.2 LYPLA1P2 VN1R25P RP11-544H14.1 SLCO1B7 RP11-496B10.1 ENPP5 USP32P1 ATP5PBP5 ZNF204P
AP002530.2 PTPRT CYP4F62P OR4Q1P MTCO3P9 CDKL2 AC090954.5 MTCO3P20 OR2M3 TRAJ36 ERBB4 CTD-2356P16.6 AP000438.4 BET1P1 AC069257.6 TRAJ60 NAP1L2 EBLN1 UBTFL6 RP11-524L6.4 CTD-2503O16.1 RP11-810K23.9 CLIC4P3 AC006130.4 RP11-341G5.2
SPAG6 RP11-380D15.2 ZNF519P1 RP11-77K12.1 DYNLT5 OR5BH1P AMY1B TAS2R2 DPPA5 NMD3P1 AC126544.4 RP1-72E17.2 GABRA6 AC004022.8 RP5-930J4.5 RP11-35D5.4 ZMAT1 AC108463.2 AQP4 TMEM232 KIF3A RP1-172I22.1 CNTN3 RP11-168A11.4 ACSL4
ADAM24P PLEKHG7 RAD51AP2 MTCO3P2 OR5AK3P GMNC RAD23BP3 RP11-462B18.3 MT-ND5 MINDY2 SCP2D1 VN2R10P RPL12P47 ZAR1L IL5RA SEPTIN14P4 CFAP91 RP11-972P1.8 CTD-2293H3.3 CFAP418 RP4-735N21.1 RARS1P1 KLHL14 MTCYBP21 RP11-113D19.9
PRELID3BP1 THUMPD1P1 RP11-294C11.3 NXF2B ODAD2 CTD-3018O17.5 ZNF607 MTND6P21 TMX4 HNRNPA1P58 RGPD1 C2orf66 RPS23P4 SCEL CTB-16J4.1 SERTM1 YWHAEP4 AC006994.3 RP11-551G24.2 OCLM RP11-365F18.6 KRCC1 RLIMP2 TGFB2 ZNF83
HSP90AA1 RFX3 DUXAP1 SNRPCP1 RPL7L1P5 MTND5P1 MRPL42P4 INHBB SH3GL2 PTGER2 AL022345.7 RAB6C CTC-370J7.1 NIFKP8 RP11-410L14.1 RPL23AP90 CTC-425K20.1 JADE3 BCL2L10 RPS3AP53 MDH1B RP11-448N3.1 KRTAP13-1 LARP1BP1 GS1-124K5.7
AC074117.13 AC026348.1 RAB6C-AS1 SH2D1A AC093899.3 RP11-810K23.10 SUMO2P15 RP11-724O16.1 OR7E116P PRRG4 TRAV19 CLK1 RP11-366M4.14 SDAD1P3 ANAPC1P1 PPIAP20 ZNF461 KIAA0319 SLC27A6 YY2 FAR2P1 RP11-561C5.7 DEFB103A SVOPL PTGFR
ANKDD1A ZNF676 ARID4B RP11-864J10.2 SALL4P2 MSH4 HSBP1L1 PPP1CB DNAJC25 ARID4A DNAJC28 MTND4LP14 THEMIS3P CCDC110 ARHGAP29 MTCO1P54 ITPRID1 RP11-457M11.6 ANKRD22 PSMC1P4 RSPH4A RP5-1055C14.6 DNAH12 MROH9 RP11-681L4.1
PCDHA12 VN1R78P BMPR1B SYT14 AC140725.7 CIAO2AP2 DPY19L2P4 RP11-316E14.2 MAP3K19 RP11-91P24.3 ERICH5 METTL15P3 CFAP206 RP11-65B7.2 RP11-3B12.4 RP13-565O16.2 SINHCAF GTF2IP9 RP11-438F14.10 OR9N1P PNMA2 RP11-803B1.3 RBM25 PSPHP1 TSPAN12
